# PMC3844397-1479-5876-11-198-S4.xlsx-Top Genes DOWN engrafting-Unnamed 2

Organism: Homo sapiens
Source: Enrichr library Rummagene signatures
Set type: gene sets mined from supplementary tables of open-access papers
Resource: https://rummagene.com/

Labelled down (439):
ABCA1, ABCB1, ABCC12, ABI3BP, ABLIM2, ACHE, ADGRG6, ADPRHL1, AFDN, AGO4, ALG9, ALOX5, ANKRD24, ANKRD34C, ANKRD37, ANO2, AP1S3, AP5S1, APCS, ARHGAP20, ARHGAP26, ARHGEF12, ARL10, ARNT, ASB14,
ATAD3A, ATAD3B, ATAD3C, ATM, ATP2A1, ATP2A3, ATP2B3, ATP5PO, ATP6V1C2, ATP6V1G2, AVIL, AVL9, AVPR1A, AVPR2, AZI2, BBS7, BICC1, BLTP1, BTN2A1, BTN2A2, BTN2A3P, CACNB2, CACNG5, CADM4, CAPN15,
CARD10, CASD1, CC2D2B, CCDC177, CCDC33, CCDC40, CCDC69, CCDC88C, CD2AP, CD5L, CD9, CDC14B, CDC14C, CDC42, CDC42BPA, CDK13, CDK19, CDKN1A, CDKN1C, CELF4, CFAP43, CFAP65, CHML, CHRNA4, CHRNB3,
CHST12, CHST5, CHST6, CIB3, CIPC, CISD3, CLCA1, CLP1, CMPK1, CNTN2, CNTNAP4, COL6A1, COPE, COPS7B, COX11, CPEB4, CPM, CRYBG2, CSPP1, CST11, CYP19A1, CYP2D6, CYP2D7, CYP3A43, CYP3A5,
DCBLD2, DCHS2, DDX52, DDX54, DEDD2, DEFB129, DLC1, DNAAF11, DNAH1, DNAH6, DNPH1, DRAM1, DRP2, DTWD1, DUOX1, EFCAB3, EFR3B, EHF, EIF4B, ENPP3, ENTHD1, ERBB2, ERICH3, ETFBKMT, EXOSC3,
F11, FAM20C, FBLN1, FBXL17, FCRL2, FEM1A, FGD2, FGF14, FGF17, FKBP15, FLT1, FOXN3, FOXP2, FRAS1, FRZB, FUT9, GABRG1, GAREM2, GATD1, GFER, GFRA1, GGT1, GGT2P, GGT3P, GGTLC1,
GGTLC2, GGTLC3, GJD3, GLIPR1L1, GOT1L1, GPR135, GPR20, GPR55, GPRC5C, GRAP, GRAPL, GRIA1, GRIA4, GRK4, GRM4, GRM6, GSTT1, GTF2H5, GUCA1B, GUCA2B, HAAO, HAO2, HAP1, HCN2, HCN3,
HEATR5B, HECTD1, HECTD4, HSD3B1, HSD3B2, IDS, IDUA, IKZF1, IL11RA, IL17RC, IL5RA, INSM2, IQCC, IRGQ, ISYNA1, ITPR1, KCNC4, KCNH3, KCNH7, KCTD1, KCTD5, KDM4C, KHDRBS2, KHK, KIR2DL1,
KIR2DL2, KIR2DL3, KIR2DL4, KIR2DL5A, KIR2DL5B, KIR2DP1, KIR2DS1, KIR2DS2, KIR2DS3, KIR2DS4, KIR2DS5, KIR3DL1, KIR3DL2, KIR3DL3, KIR3DP1, KIR3DS1, KLHDC1, KLHL3, KMT2A, KRABD5, KRTAP5-10, KRTAP5-2, KRTAP5-7, KY, LCE1B,
LCE1C, LCE1E, LCTL, LEAP2, LEFTY2, LEPR, LLGL2, LRRC27, LRRC8B, LRTM3, LYRM7, LZTS1, M1AP, MACROD2, MAN1A2, MAPK8IP2, MATR3, MBLAC2, MC3R, MDH1B, MDM2, MDM4, MESP1, MEX3C, MFSD6L,
MFSD8, MICU2, MIER3, MLX, MOCS1, MPC1, MRGPRX2, MRGPRX3, MRM1, MRPS18C, MRPS25, MT-CO3, MUCL3, MUSK, MYO1H, MZF1, N4BP2L1, N4BP2L2, NAALAD2, NAB1, NADK2, NBEA, NDUFB1, NEK6, NETO1,
NFATC2, NKAIN4, NKAPD1, NLGN4X, NLGN4Y, NLN, NR4A2, NR5A2, NSL1, NT5C1A, NTRK1, NXPH2, OCM, OCM2, ODAD1, ONECUT2, OPRL1, OR2B6, OR4D1, OR51E1, PABPC5, PADI4, PAPPA2, PARP11, PCDHB1,
PCLO, PDE12, PDGFB, PGAP2, PHF21B, PHYKPL, PIGV, PIK3IP1, PIWIL2, PKHD1, PLA2R1, PLAA, PLAC8L1, PLD5, PLEKHA8, PLEKHA8P1, PLXNC1, POLG, PON1, PPP1R2, PPP1R2B, PPP1R2P1, PPP2R2B, PRCD, PRLR,
PSMA3, PSMC3IP, PTPN4, PTRH1, PTTG1, PTTG2, PTTG3P, QTGAL, RAB3C, RALGPS1, RASL11B, RERE, RFX4, RHOT1, RNASET2, RNF17, RP1, RPAP2, RRBP1, RSPH14, RTEL1, RUNX1T1, SDHD, SEC14L1, SFRP5,
SFT2D3, SH2D3C, SHANK2, SHC3, SHISA6, SHROOM1, SIRAL1, SLC15A1, SLC25A30, SLC25A31, SLC2A8, SLC30A5, SLC35H1, SLC4A4, SLC52A3, SMIM12, SMU1, SNAPC3, SORBS1, SOX17, SPACA3, SPAG17, SPAG6, SPATA31E1, SPCS2,
SPINT3, SPIRE2, SPN, SST, SSUH2, STRA6, SVEP1, SYT11, SYT5, TAP2, TBX1, TBX20, TBX5, TCFL5, THPO, TMEM127, TMEM161B, TMEM213, TMEM252, TMEM67, TNFSF11, TPCN1, TPD52L3, TPPP, TRAF1,
TRIP11, TRMT10B, TRPM6, TRPV1, TSPAN3, TTC6, TTLL1, TTLL10, TXNL1, UBE2D1, UBQLN3, UNC13D, UNK, VPREB3, VRTN, VSX1, VXN, WDR59, WNK4, WNT6, WRNIP1, WT1, WWOX, XKR4, XPNPEP2,
YAF2, ZBTB35, ZDHHC18, ZFAT, ZFP37, ZIC4, ZNF24, ZNF248, ZNF292, ZNF709, ZNF770, ZNF780A, ZNF780B, ZNF787

Study: PMC3844397
